Organism: Mus musculus
Source: miEAA, miRTarBase mature

microRNAs (18):
mmu-miR-466a-5p mmu-miR-5101 mmu-miR-669b-5p mmu-miR-466l-5p mmu-miR-1187 mmu-miR-466d-5p mmu-miR-466i-5p mmu-miR-511-3p mmu-miR-466k mmu-miR-1198-5p mmu-miR-466e-5p mmu-miR-466f mmu-miR-297b-5p mmu-miR-694 mmu-miR-466p-5p mmu-miR-129-5p mmu-miR-297a-5p mmu-miR-297c-5p

microRNA set: Rfx3
